Organism: Mus musculus
Source: miEAA, miRTarBase mature

microRNAs (1):
- mmu-miR-340-5p

microRNA set: Fhod3
